Organism: Homo sapiens
Source: CellMarker 2.0
Tissue: Mesoblast
Condition: normal

Marker genes (2):
- EOMES (eomesodermin): experiment (PMID 31465963)
- TWIST1 (twist family bHLH transcription factor 1): experiment (PMID 31465963)

Cell type: Mesoderm cell, Mesoblast
Cell Ontology: CL:0000222
Papers: Landscape of Enhancer-Enhancer Cooperative Regulation during Human Cardiac Commitment. Molecular therapy. Nucleic acids 2019 (PMID 31465963)
